TANGO2
Homo sapiens, miEAA, NPInter mature

microRNAs (4):
hsa-miR-150-3p hsa-miR-370-3p hsa-miR-493-3p hsa-miR-532-3p
